# transition metal ion binding

Organism: Bos taurus
Source: Gene Ontology annotations
Aspect: molecular function
Further genes annotated only to more specific terms: 958
Evidence codes: IEA electronic annotation; ISS sequence or structural similarity

Binding to a transition metal ions; a transition metal is an element whose atom has an incomplete d-subshell of extranuclear electrons, or which gives rise to a cation or cations with an incomplete d-subshell. Transition metals often have more than one valency state. Biologically relevant transition metals include vanadium, manganese, iron, copper, cobalt, nickel, molybdenum and silver.

Genes annotated directly (1):
- PPP1CA (protein phosphatase 1 catalytic subunit alpha): enables, ISS; IEA

Genes annotated directly: enables, IEA (16):
- ALKBH8 (alkB homolog 8, tRNA methyltransferase)
- APLP1 (amyloid beta precursor like protein 1)
- APLP2 (amyloid beta precursor like protein 2)
- APP (amyloid beta precursor protein)
- CRNN (cornulin)
- LOC112445860 (protein S100-A7-like)
- LOC786350 (protein S100-A7)
- LOC786371 (protein S100-A15A)
- RPTN (repetin)
- S100A2 (S100 calcium binding protein A2)
- S100A4 (S100 calcium binding protein A4)
- S100A5 (S100 calcium binding protein A5)
- S100A7 (S100 calcium binding protein A7)
- SNTN (sentan, cilia apical structure protein)
- TCHH (trichohyalin)
- TCHHL1 (trichohyalin like 1)

Identifier: GO:0046914
Parent terms: is a metal ion binding
Child terms with annotated genes: iron ion binding (172); copper ion binding (52); zinc ion binding (696); nickel cation binding (3); manganese ion binding (53); molybdenum ion binding (5); mercury ion binding (1); cadmium ion binding (3); cobalt ion binding (1)
